cell wall morphology: abnormal (Calcofluor White)
Saccharomyces cerevisiae S288C, Saccharomyces Genome Database phenotype annotations

Parent terms: is a cell wall morphology: abnormal

Genes whose perturbation gives this phenotype (1):
- MUB1 (MYND-type zinc finger protein MUB1): null, classical genetics, reduction in the disruption of cell wall mannoprotein layer in cells treated with high concentration PMID:40165610
